Gene list: SNU-61
Species: Homo sapiens
Database: Harmonizome dataset COSMIC Cell Line Gene CNV Profiles
Description: cell line derived from large intestine (Cancer Cell Line Encyclopedia)
Set type: cell line
Association: gene-cell line associations by copy number variation of gene across cell lines
Measurement: copy number variation by microarray

High copy number (226):
MIR550A3, PRR15, CHN2, DPY19L2P3, GLI3, MRPL32, MYL7, MYO1G, SNORA5C, RASA4CP, DBNL, WIPF3, AQP1, POLD2, CAMK2B, SNORA5B, NUDCD3, SCRN1, YKT6, GARS1, POLR2J4, RAMP3, HECW1, BLVRA, GHRHR,
URGCP, PSMA2, URGCP-MRPS24, LINC00957, DDX56, MRPS24, UBE2D4, LOC401320, CCM2, NACAD, OGDH, POLM, NEUROD6, NPC1L1, TMED4, MIR4649, STK17A, FKBP14, C7orf25, FASTKD4, PLEKHA8, MINDY4, SNHG15, LOC100506895, PGAM2,
INMT, COA1, INMT-MINDY4, GCK, CRHR2, ADCYAP1R1, SPDYE1, MIR3943, GGCT, AEBP1, H2AZ2, NPSR1-AS1, LOC401324, DPY19L2P1, PURB, DKFZP586I1420, DPY19L1, POU6F2-AS1, MIR550B1, IGFBP1, NPSR1, PPIA, TBX20, ZMIZ2, MIR550A1,
ZNRF2, BMPER, NOD1, IGFBP3, CDK13, LOC100130673, LOC646999, POU6F2, RP9P, RPL19P12, ADCY1, RALA, PPP1R17, YAE1, MPLKIP, ITPRID1, SEPTIN7P2, NAPEPLD, LSM5, INHBA-AS1, PDE1C, INHBA, CDC14C, DPY19L1P2, MIR550A2,
ZNRF2P1, KBTBD2, MIR550B2, FIGNL1, VWC2, IKZF1, DDC, ZPBP, SPMIP7, FAM217B, MIR646HG, SYCP2, MIR4533, GRB10, EDN3, CDH26, PPP1R3D, GNAS, CTSZ, TUBB1, PRELID3B, COBL, SLMO2-ATP5E, ZNF831, ATP5F1E,
NELFCD, PHACTR3, LOC100506384, MIR298, GNAS-AS1, MIR296, CDH4, POM121L12, HPVC1, VSTM2A, VOPP1, LANCL2, SEC61G, HHLA1, EFR3A, EGFR-AS1, OC90, EGFR, MIR5194, ASAP1-IT1, CYRIB, ASAP1, ADCY8, SACK1A-AS1, DERL1,
ZHX2, SACK1A, GSDMC, MIR4663, C8orf76, KLHL38, RNF139, FBXO32, TYW2, ATAD2, NTAQ1, HAS2-AS1, HAS2, ZHX1, MTSS1, TMEM65, TATDN1, ANXA13, NDUFB9, FAM91A1, FER1L6-AS1, ZNF572, SQLE, FER1L6, WASHC5,
NSMCE2, TRIB1, CCDC26, LINC00861, SNORA25, LRATD2, LOC646762, LINC00265, LINC00525, DPY19L1P1, RP9, FKBP9, LINC02902, PKD1L1-AS1, BBS9, NT5C3A, PCAT1, AVL9, HUS1, SUN3, C7orf57, PKD1L1, UPP1, TNS3, SNORA9,
ABCA13, MIR1206, LPP-AS2, FLJ42393, LPP, MIR1205, MIR1207, MIR1208, LINC02912, CCAT1, POU5F1B, SLA, HPYR1, DNAAF11, PHF20L1, TMEM71, TG, KCNQ3, IGHG1, IGHE, IGHD, ADAM6, FAM30A, LINC00226, MIR1204,
PVT1

Low copy number (8):
MIR2277, NR2F1, ARB2A, NR2F1-AS1, POU5F2, EEF1DP3, PSG4, LOC284344
